Arx (aristaless related homeobox)
Mus musculus, ChIP-Atlas target genes

Method: ChIP-seq peaks within 1 kb of the transcription start site, averaged over public experiments; at most 1,000 genes are listed

Genes ranked by mean peak score (10):
- Plxnb2 (plexin B2)
- Oasl1 (2'-5' oligoadenylate synthetase-like 1)
- Lmo3 (LIM domain only 3)
- Gucy1b2 (guanylate cyclase 1, soluble, beta 2)
- Vldlr (very low density lipoprotein receptor)
- Mtif3 (mitochondrial translational initiation factor 3)
- Msrb3 (methionine sulfoxide reductase B3)
- Lingo2 (leucine rich repeat and Ig domain containing 2)
- Pou2af2 (POU domain, class 2, associating factor 2)
- Dlx1 (distal-less homeobox 1)
